46,XY sex reversal 7
Mus musculus, Alliance of Genome Resources disease annotations

A 46 XY sex reversal characterized by an XY karyotype, phenotypically female genitalia and failure to develop secondary sexual characteristics at puberty including menstruation that has material basis in homozygous or compound heterozygous mutation in DHH on chromosome 12q13.12.

Identifier: DOID:0111774
Synonyms: DHH-related 46,XY gonadal dysgenesis, complete; DHH-related 46,XY gonadal dysgenesis, complete or partial; DHH-related 46,XY sex reversal, partial or complete; GDXYM; SRXY7; XY gonadal dysgenesis, male limited
Parent terms: is a autosomal recessive disease; is a 46,XY complete gonadal dysgenesis
Evidence codes: IEA electronic annotation

Associated genes (1):
- Dhh (desert hedgehog): implicated via orthology, IEA based on DHH (Hsa)
